Organism: Homo sapiens
Source: Human Phenotype Ontology gene annotations

Genes with this phenotype in their diseases (3):
- BRAF (B-Raf proto-oncogene, serine/threonine kinase): familial melanoma (OMIM:155600)
- CDK4 (cyclin dependent kinase 4): melanoma, cutaneous malignant, susceptibility to, 3 (OMIM:609048)
- STK11 (serine/threonine kinase 11): familial melanoma (OMIM:155600)

Phenotype: Atypical nevus
A large pigmented lesion measuring 5-15 mm in diameter with irregular, notched, and ill defined border and with color that may range from tan to dark brown to pink.
Identifier: HP:0001062
Synonyms: Atypical mole
Parent terms: is a Nevus
